Organism: Homo sapiens
Source: miEAA, miRTarBase mature

microRNAs (16):
hsa-miR-92a-3p hsa-miR-501-3p hsa-miR-500a-3p hsa-miR-1197 hsa-miR-6515-5p hsa-miR-1249-5p hsa-miR-28-5p hsa-miR-320a-3p hsa-miR-6797-5p hsa-miR-193b-3p hsa-miR-4783-3p hsa-let-7b-5p hsa-miR-4254 hsa-miR-32-5p hsa-miR-92b-3p hsa-miR-151a-3p

microRNA set: DENND4B
